Regulator (lncRNA or gene): PAUPAR (PAX6 upstream antisense RNA)
Species: Homo sapiens
Database: LncTarD

Positively regulated targets (1):
- PAX6 (paired box 6): Neuroblastoma, epigenetic regulation, neurogenesis(+); PMID 29661885

Negatively regulated targets (1):
- HES1 (hes family bHLH transcription factor 1): Uveal melanoma, histone modification, tumorigenesis(-); PMID 27214741
